Gene set: PPP2R4
Species: Homo sapiens
Database: Harmonizome dataset Pathway Commons Protein-Protein Interactions
Description: protein phosphatase 2A activator, regulatory subunit 4. Protein phosphatase 2A is one of the four major Ser/Thr phosphatases and is implicated in the negative control of cell growth and division. Protein phosphatase 2A holoenzymes are heterotrimeric proteins composed of a structural subunit A, a catalytic subunit C, and a regulatory subunit B. The regulatory subunit is encoded by a diverse set of genes that have been grouped into the B/PR55, B'/PR61, and B''/PR72 families. These different regulatory subunits confer distinct enzymatic specificities and intracellular localizations to the holozenzyme. The product of this gene belongs to the B' family. This gene encodes a specific phosphotyrosyl phosphatase activator of the dimeric form of protein phosphatase 2A. Alternative splicing results in multiple transcript variants encoding different isoforms. [provided by RefSeq, Jul 2008] (NCBI Entrez Gene Database, 5524)
Link: http://www.ncbi.nlm.nih.gov/gene/5524
Set type: interacting protein
Association: protein-protein associations from low-throughput or high-throughput protein-protein interaction data
Measurement: association by data aggregation

Genes (60):
SP1 JAK2 AURKB CCT8 HDAC4 MID1 RACGAP1 GPRASP3 MDM2 SLC25A3 UBC CSNK2A1 PPP2R1A PPP1CA MAX MYL11 CAV1 MYC AKT1 CCT7 CYP17A1 CCT3 PIM1 IER3 CCT2
PPP4C ATM CCT6A MYOCD PPP2R5A CYLD PPP2CA STRN3 PPP2R5B SP3 MARK2 PPP2R5E PPP2R5C PRKCB BCL2 SRC APP CCT5 MYH9 PTEN PPP2R5D CCNG2 CCNG1 STAT1 SET
ARRB2 TCP1 CCT4 MAPT TAF1 H2AX PPP2R3A EIF4EBP1 MAP2K3 RAC1
